Organism: Canis lupus familiaris
Source: Gene Ontology annotations
Aspect: biological process
Evidence codes: IEA electronic annotation; ISS sequence or structural similarity

Genes annotated directly (2):
- DNASE1 (deoxyribonuclease 1): involved in, ISS PMID:29191910
- DNASE1L3 (deoxyribonuclease 1L3): involved in, IEA

GO term: regulation of neutrophil mediated cytotoxicity
Any process that modulates the rate, frequency or extent of neutrophil mediated killing of a target cell, the directed killing of a target cell by a neutrophil.
Identifier: GO:0070948
Synonyms: regulation of neutrophil mediated cell killing
Parent terms: is a regulation of leukocyte mediated cytotoxicity; is a regulation of myeloid leukocyte mediated immunity
Regulates: regulates neutrophil mediated cytotoxicity
